Organism: Saccharomyces cerevisiae S288C
Source: Gene Ontology annotations
Aspect: molecular function
Evidence codes: IBA biological aspect of ancestor; IDA direct assay; IEA electronic annotation

Genes annotated directly (4):
- MTQ1: enables, IEA
- MTQ2: contributes to, IDA PMID:17008308 | enables, IDA PMID:15509572; IBA
- TAE1: enables, IEA
- TRM112 (RNA methylation protein TRM112): contributes to, IDA PMID:17008308

Genes annotated directly: enables, IBA (4):
EFM6, RKM5, EFM2, NNT1

Complexes and other annotated entities (1):
- MTQ2-TRM112 eRF1 methyltransferase complex: enables, IDA PMID:17008308

Further genes annotated to more specific terms (33):
- BRE2 (Bre2p)
- CTM1 (cytochrome c lysine N-methyltransferase)
- DOT1
- DPH5 (diphthine synthase)
- EFM1 (protein-lysine N-methyltransferase)
- EFM3 (protein-lysine N-methyltransferase)
- EFM4 (Efm4p)
- EFM5 (protein-lysine N-methyltransferase)
- HMT1
- HPM1 (protein-histidine N-methyltransferase)
- HSL7 (protein arginine N-methyltransferase)
- MGT1
- NOP1
- PPM1
- RKM1 (protein-lysine N-methyltransferase)
- RKM2 (protein-lysine N-methyltransferase)
- RKM3 (protein-lysine N-methyltransferase)
- RKM4 (ribosomal lysine N-methyltransferase)
- RMT2 (protein-arginine N5-methyltransferase)
- SDC1 (Sdc1p)
- SET1
- SET2
- SET5
- SET6 (Set6p)
- SFM1 (protein-arginine N-methyltransferase SFM1)
- SHG1 (Shg1p)
- SPP1 (Spp1p)
- STE14 (protein-S-isoprenylcysteine carboxyl O-methyltransferase)
- SWD1 (COMPASS subunit protein SWD1)
- SWD2 (WD-repeat containing protein SWD2)
- SWD3 (Swd3p)
- YKL162C
- YMR265C (uncharacterized protein)

GO term: protein methyltransferase activity
Catalysis of the transfer of a methyl group (CH3-) to a protein.
Identifier: GO:0008276
Synonyms: protein methylase activity
Parent terms: is a methyltransferase activity; is a catalytic activity, acting on a protein
Child terms with annotated genes: methylated-DNA-[protein]-cysteine S-methyltransferase activity (1); diphthine synthase activity (1); protein-arginine N-methyltransferase activity (5); protein-lysine N-methyltransferase activity (25); protein-L-histidine N-tele-methyltransferase activity (1); protein-glutamine N-methyltransferase activity (4); histone methyltransferase activity (16); protein carboxyl O-methyltransferase activity (2); N-terminal protein N-methyltransferase activity (2); diphthine methyl ester synthase activity (1)
